# origin recognition complex

Organism: Saccharomyces cerevisiae S288C
Source: Gene Ontology annotations
Aspect: cellular component
Evidence codes: IEA electronic annotation

A multisubunit complex that is located at the replication origins of a chromosome.

Genes annotated directly (3):
- ORC2 (origin recognition complex subunit 2): part of, IEA
- ORC4 (origin recognition complex subunit 4): part of, IEA
- ORC5 (origin recognition complex subunit 5): part of, IEA

Further genes annotated to more specific terms (3):
- ORC1 (origin recognition complex subunit 1)
- ORC3 (origin recognition complex subunit 3)
- ORC6 (origin recognition complex subunit 6)

Identifier: GO:0000808
Synonyms: ORC; origin of replication recognition complex
Parent terms: is a protein-containing complex; part of chromosome
Child terms with annotated genes: nuclear origin of replication recognition complex (6)
